Organism: Homo sapiens
Source: Enrichr library Elsevier Pathway Collection
Set type: genes taking part in a curated pathway
Resource: http://www.transgene.ru/disease-pathways/

Genes (11):
TNFSF11 TRAF6 PTGS2 MAP3K7 IKBKB NFKBIA CREB1 IL1B GNAI1 PTGER3 TNFRSF11A

Gene list: Prostaglandin E2 Receptor Signaling in Neurons
